Organism: Homo sapiens
Source: Enrichr library ARCHS4 Kinases Coexp
Set type: genes whose expression correlates most with the named gene across public RNA-seq samples
Resource: http://amp.pharm.mssm.edu/archs4

Genes (299):
HDAC11, NPIPB4, PRNT, ZMYND15, PHF7, TBC1D26, FCN1, DCAF1, TEKT5, PRM1, C16orf78, TSKS, AKAP1, SPATA31E1, SPAM1, CST13P, C20orf141, SUMO1P1, SPATA31F2P, KLHL10, OR7E101P, ANKRD53, GOLGA6C, RP11-24M17.5, CCDC63,
SPATA32, TCP11, UBQLN3, CRISP2, RP11-526D8.7, TBC1D28, HOMER2P1, PRSS58, POU2AF1, GTF2IP12, CCDC9, C21orf140, ANKRD30BP3, GOLGA8T, AL356053.1, SPACA4, ACKR5, CPAP, CLK2P1, SOX30, TMEM191C, MROH5, PLCZ1, SPATA31D4, RP11-403F21.4,
FAM217A, SPATA31F1, GARIN5B, GTF2IP20, VN1R32P, RP11-294C11.11, RNF151, RP11-613H2.1, TEX56P, ACTL7A, RP11-160C18.2, GOLGA8F, TNP1, C11orf42, FUNDC2P2, OXCT2, RP11-1023L17.2, CDK11B, MARCHF10, GOLGA6L4, TPD52L3, ACTRT2, RNF133, CAPZA3, FBXW5,
DNAJB3P, EIF4BP8, RP11-100G15.12, RP5-860F19.8, TMCO5B, AXDND1, GOLGA6L17P, SORBS3, C20orf173, PRR30, MROH7, RP11-206L10.2, RP11-974F13.5, RP11-632K20.6, SRRM5, PGK2, BOD1L2, GOLGA6D, LOXHD1, C10orf120, RP11-266L9.3, U51561.1, GARIN1A, ALMS1, HNRNPLP2,
RP11-798K23.3, LELP1, CFAP144P1, SPEM1, TBC1D3I, PCSK4, LINC01347, GOLGA6L3P, SAXO1, SPPL2C, C3orf22, HSPA1L, TSSK6, FBXO39, TMEM191A, ODF2, MYH7B, RP11-1379J22.7, CIMAP1D, CTA-246H3.8, RP11-98J23.1, PRM3, CLPB, ZNF628, SPATA31A1,
FAM187B, RNF17, HOMER2P2, SPATA31C1, ISG20L2, CTB-134H23.2, TTC7A, CCDC187, FAM238B, GOLGA8K, AKAP4, MTRNR2L11, UBL4B, SLC6A10P, FAM153B, TMEM191B, CCDC54, ADAM6, DBIL5P, TBC1D3P1, PPP1R2C, IQCF4P, RP11-486O13.5, NSUN4, SPATA31A5,
AC130709.1, FAM186A, GGN, SMCP, GOLGA6L2, RP4-816N1.8, GOLGA8G, TNP2, C10orf62, CCDC196, FNDC8, PRM2, H1-7, NUPR2, CBY2, LRRIQ4, SPZ1, CALR3, RP11-360D2.1, ZNF513, RP11-727F15.14, CH507-42P11.2, GOLGA6L10, H1-9P, RNF148,
TTLL8, NT5C1B, CABS1, RGS22, GARIN6, RP11-457D20.2, SLFNL1, ZBTB47, CABYR, CTD-2008P7.6, RP11-244K5.6, EVX2, STPG3, RP11-483E23.2, ZSWIM9, ERICH2, RP11-384K6.6, RP11-249L12.1, TEX38, SPATC1, GOLGA6L5P, TRIM17, C22orf46P, NEFHP1, ACSBG2,
PRSS37, FSCB, CCNY, UBQLNL, GOLGA2P6, FAM90A1, BPIFA3, AC018638.1, TRIM42, TBC1D29P, EVX1, GARIN1B, HLA-F, DNAJC4, SPATA31C2, TSSK1B, OR2H1, AL121578.7, GOLGA6L7, RP11-578F21.4, AP2A1, RP11-114H24.2, GTSF1L, GARIN3, TP53I13,
TXNDC2, SPACA3, DNAJB7, RAD21L1, AC109829.1, TSSK3, OR5E1P, TBC1D3P2, C16orf82, SPDYE10, AC004987.9, MEX3B, RP11-402G3.5, RGPD3, TSSK2, GARIN4, FAM153A, SPMIP4, UBE2U, RP11-848G14.5, AC005077.14, DUSP21, SPATA31D5P, RP11-291L22.9, RP13-254B10.1,
RP11-274B21.2, ELOA2, PROCA1, TTLL6, OXCT2P1, CATSPERZ, SPANXN2, ETNK2, GOLGA6B, GOLGA6L22, TBATA, RP11-566K19.5, SH3GL3, ODF1, DRICH1, GOLGA8O, TBC1D3G, ACTL7B, LRTM3, GOLGA6L6, TEX44, KIF2B, LPIN1, TBC1D3, TBC1D3B,
PHF1, CCDC185, TPPP2, MS4A14, CCDC7, SMKR1, TDRD15, RP11-91K8.4, ZDHHC19, CCDC188, DNAJB8, RP11-404K5.2, SPATA3, CCDC136, TMPRSS4, GARIN2, TMCO5A, RP11-104H15.12, TSPAN16, RTP5, GIGYF2, LRRC74A, FSCN1P1, LMNTD2

Gene list: CDK11A human kinase ARCHS4 coexpression
